Organism: Mus musculus
Source: miEAA, GO Annotations indirect mature

microRNAs (64):
mmu-let-7b-5p, mmu-let-7e-5p, mmu-let-7i-5p, mmu-miR-101a-3p, mmu-miR-101b-3p, mmu-miR-106a-5p, mmu-miR-106b-5p, mmu-miR-107-3p, mmu-miR-1187, mmu-miR-1195, mmu-miR-1198-5p, mmu-miR-1199-5p, mmu-miR-124-3p, mmu-miR-129-5p, mmu-miR-144-3p, mmu-miR-17-3p, mmu-miR-17-5p, mmu-miR-181a-5p, mmu-miR-1896, mmu-miR-199a-5p, mmu-miR-206-3p, mmu-miR-20a-5p, mmu-miR-20b-5p, mmu-miR-210-3p, mmu-miR-216b-5p,
mmu-miR-21a-5p, mmu-miR-297a-5p, mmu-miR-297b-3p, mmu-miR-297b-5p, mmu-miR-297c-5p, mmu-miR-29a-3p, mmu-miR-29b-1-5p, mmu-miR-29b-3p, mmu-miR-3065-5p, mmu-miR-3069-3p, mmu-miR-3089-5p, mmu-miR-3095-3p, mmu-miR-31-5p, mmu-miR-3100-3p, mmu-miR-329-3p, mmu-miR-340-5p, mmu-miR-362-3p, mmu-miR-370-3p, mmu-miR-378a-3p, mmu-miR-466a-3p, mmu-miR-466a-5p, mmu-miR-466d-3p, mmu-miR-466d-5p, mmu-miR-466e-3p, mmu-miR-466e-5p,
mmu-miR-466i-3p, mmu-miR-466i-5p, mmu-miR-466k, mmu-miR-466l-5p, mmu-miR-466p-5p, mmu-miR-467f, mmu-miR-467g, mmu-miR-5101, mmu-miR-511-3p, mmu-miR-5135, mmu-miR-542-3p, mmu-miR-669f-3p, mmu-miR-9-5p, mmu-miR-93-5p

microRNA set: collagen metabolic process (GO:0032963)
